Gene set: TG(20:3(5Z,8Z,11Z)/22:4(7Z,10Z,13Z,16Z)/24:1(15Z))
Species: Homo sapiens
Database: Harmonizome dataset HMDB Metabolites of Enzymes
Link: http://www.hmdb.ca/metabolites/HMDB51249
Set type: metabolite
Association: protein-metabolite associations by manual literature curation
Measurement: association by literature curation

Genes (34):
- APOA4 (apolipoprotein A4)
- MTTP (microsomal triglyceride transfer protein)
- PNPLA3 (patatin like domain 3, 1-acylglycerol-3-phosphate O-acyltransferase)
- PNLIP (pancreatic lipase)
- CES1 (carboxylesterase 1)
- APOA5 (apolipoprotein A5)
- PNLIPRP1 (pancreatic lipase related protein 1)
- CD36 (CD36 molecule (CD36 blood group))
- DGAT2 (diacylglycerol O-acyltransferase 2)
- APOA1 (apolipoprotein A1)
- MGLL (monoglyceride lipase)
- SLC27A1 (solute carrier family 27 member 1)
- APOE (apolipoprotein E)
- PNPLA4 (patatin like domain 4, phospholipase and triacylglycerol lipase)
- PLB1 (phospholipase B1)
- APOB (apolipoprotein B)
- MOGAT2 (monoacylglycerol O-acyltransferase 2)
- CPT2 (carnitine palmitoyltransferase 2)
- CEL (carboxyl ester lipase)
- LIPA (lipase A, lysosomal acid type)
- APOC3 (apolipoprotein C3)
- LIPF (lipase F, gastric type)
- PNLIPRP2 (pancreatic lipase related protein 2 (gene/pseudogene))
- DGAT1 (diacylglycerol O-acyltransferase 1)
- CPT1B (carnitine palmitoyltransferase 1B)
- P4HB (prolyl 4-hydroxylase subunit beta)
- MOGAT1 (monoacylglycerol O-acyltransferase 1)
- LIPE (lipase E, hormone sensitive type)
- LIPC (lipase C, hepatic type)
- LIPG (lipase G, endothelial type)
- MOGAT3 (monoacylglycerol O-acyltransferase 3)
- CPT1A (carnitine palmitoyltransferase 1A)
- CETP (cholesteryl ester transfer protein)
- LPL (lipoprotein lipase)
